Relations of Homo sapiens BPY2B in curated interaction databases, through Pathway Commons

BPY2B interacts with MAP1S (IntAct/BioGRID) [PMID 14627543]; MERTK (HPRD) [PMID 14627543]; PPIA (IntAct/BioGRID) [PMID 30021884]; UBE3A (BioGRID/HPRD) [PMID 12207887].